adenylate cyclase inhibitor activity
Mus musculus, Gene Ontology annotations

Binds to and decreases the activity of adenylate cyclase.

Identifier: GO:0010855
Parent terms: is a cyclase inhibitor activity; is a adenylate cyclase regulator activity
Aspect: molecular function
Evidence codes: IBA biological aspect of ancestor; IDA direct assay; IEA electronic annotation; IMP mutant phenotype; ISO sequence orthology

Genes annotated directly (5):
- Gnaz (guanine nucleotide binding protein, alpha z subunit): enables, IMP (part of negative regulation of insulin secretion; directly negatively regulates adenylate cyclase activity) PMID:18096703
- Adgrv1 (adhesion G protein-coupled receptor V1): enables, IDA PMID:24962568; IBA
- Rgs2 (regulator of G-protein signaling 2): enables, IMP PMID:21164481
- Grm7 (glutamate receptor, metabotropic 7): enables, IEA; ISO
- Gnai1 (G protein subunit alpha i1): enables, IMP PMID:26519098; IEA; ISO
